Organism: Danio rerio
Source: FishEnrichr library Anatomy GeneRIF Predicted zscore
Set type: genes predicted for the term from their co-expression with genes already linked to it

Genes (48):
alcama, col4a5, cdh2, pax6a, crabp2a, myo1b, mdka, tbx2b, otpb, cryaa, six6b, cyp26c1, gbx2, yap1, vsx2, dla, enc3, dmbx1a, cdon, boc, tbx2a, notch3, tfap2a, fgfr2, irx4a,
bhlhe22, pitx3, opn1sw2, nr2f1a, rpl36, isl1a, prom1b, her12, foxc1a, rho, elovl4b, ascl1a, otx2b, pcdh18b, vsx1, pou3f2b, isl2a, nrarpa, six3b, gnat2, col4a6, asic4b, ascl1b

Set: iris
